Organism: Mus musculus
Source: miEAA, GO Annotations indirect mature

microRNAs (19):
mmu-let-7b-5p, mmu-miR-1264-3p, mmu-miR-15a-5p, mmu-miR-24-3p, mmu-miR-297a-5p, mmu-miR-329-3p, mmu-miR-34b-5p, mmu-miR-362-3p, mmu-miR-466f-3p, mmu-miR-466i-3p, mmu-miR-466q, mmu-miR-467f, mmu-miR-669c-3p, mmu-miR-677-5p, mmu-miR-6951-3p, mmu-miR-7013-3p, mmu-miR-7078-3p, mmu-miR-7116-3p, mmu-miR-9-5p

microRNA set: actin filament bundle (GO:0032432)
